# cefotaxime

Organism: Homo sapiens
Source: DSigDB
Evidence: ChEMBL activity

Targets (2):
- CBX1 (chromobox 1): Potency 50118.7 nM
- EHMT2 (euchromatic histone lysine methyltransferase 2): Potency 17782.8 nM; Potency 11220.2 nM
